Organism: Homo sapiens
Source: ChEA3 tissue library, all tissues
Content: genes co-expressed with the factor in samples of this tissue

Co-expressed genes (300):
H2BC26, CTB-47B8.5, AGRP, LIMD1, RP1-47A17.1, RP11-50D9.4, ZNF849P, GPR26, LRRN4CL, TBC1D3P2, RP11-178D12.2, TRIM65, KIF6, GOLGA8UP, RP13-198D9.4, CEP72, ASNSP4, THAP12P7, SPACDR, RP11-434D12.1, RP11-390G14.1, C8orf74, OR2W6P, MIR9-1HG, APOOP5,
KLHL36, SLC7A10, FAM110D, PPP1R26P4, ZNF594, RPL6P21, STAP2, BCRP7, SGK3, RP11-153I24.5, NKAPL, RP11-382B18.3, ADGRG2, TMEM132D, ARMC9, GATC, OR7E94P, RP4-614O4.11, STEEP1, MRPS6, MROH8, KLHDC8A, RP11-613E4.5, CALCB, RPL7P25,
ERICH6B, ELAVL4, LRRC4C, TBC1D3P5, VSTM5, ASCC1, AL450992.6, CTD-2542C24.2, U2AF1, TMEM239, NME5, HSP90AA1, SULT1C2, ATF6B, FLVCR1, AC110299.5, ZNF788P, CYCSP52, ZNF396, KYAT1, HSPE1, SRD5A1, MPV17L, SORCS3, HMGN1P36,
CAMTA1, ZNF74, CEP89, SNCAIP, EIF3LP3, FAM197Y6, MYL12BP2, MTND4P30, PRPF4, RP11-14K2.1, AC084219.2, AL354828.2, PMP2, THOC5, P2RX3, PSPN, RP11-472B18.1, SLC7A13, NOC2LP1, YAF2, CCDC184, IQCJ, POU2F1, ZNF430, AC073551.1,
MRPL36, TSPAN11, HNRNPA1P22, TTC7B, MAK, HRCT1, LA16C-431H6.6, COA7, SH3GL1P3, AC007238.1, GUSBP5, RP11-215P8.1, RP13-130D24.1, MRPS17, PSPC1P1, RSU1P2, SOX1, ZFAND2A, TDRD12, AK6P1, FAM81A, LRRC37BP1, MNS1, KCNG4, CNBD2,
ZBTB8A, NPFFR1, AC018892.9, UBE2Q2P1, PEX13, SPC25, SIN3A, CMC2, FAM197Y2, TUSC1, TRIM16L, SLC51A, GDI2P2, STKLD1, TJAP1, ST18, LAGE3P1, AC074019.2, ACYP2, ZNF157, ZYG11A, COL28A1, RP1-217P22.2, TSLIG1, COX18,
SLC19A4P, CACNG8, COQ6, CCT6B, SDR16C6P, ANKRD26P3, FABP5, KCNAB1, GATA2, DCLK1, FAM43B, ZNF542P, BHLHA15, PRDM8, RP1-179P9.3, SNX31, OPHN1, C9orf85, DNAJB4, SLC35E3, CNTNAP4, RPS6KA5, SBF2, ARL10, SERTAD4,
MGC2752, GPR173, ANKFN1, CHST12, CNBD1, ADAM18, THAP2, SNIP1, STXBP4, PCDH17, TGIF2, NCAN, OR6R2P, DPYSL2, DDB2, RP11-484L7.2, PGAM4, ZNF716, NAALADL2, RP11-44D5.1, TEDDM1, ANKRD36BP1, GNG10, FAM197Y8, GALR1,
RP11-603B24.1, FRG1HP, RWDD2B, RP11-353N4.5, AGO3, RP11-795F19.5, RPL23AP87, HSPH1, PCDHA10, FAM76B, CTD-2521M24.4, ZNF785, ASIC1, NRG3, MCF2L2, SEC63P1, RP11-307N16.6, RP11-506B6.7, C1orf94, SPDYA, PEBP1P1, RP11-240B13.2, ADAMTS17, RP1-34B20.4, EVX1,
ARSK, MANSC1, NAP1L2, CATSPERB, SUB1, GVQW1, CYMP, CYP51A1P1, XRCC2, RP11-1094M14.7, PLEKHD1, PPP1R3F, RALGAPA1, CBX3P9, ZNF273, SRRM1P3, RP11-744K17.8, ZNF296, SLCO1A2, ANOS2P, PAQR3, AC105052.1, COX6B2, RP11-130L8.3, POLB,
EGFL8, POU3F2, CFAP20, LEO1, FBXL21P, BRCA1, FAR2P3, WDR76, SCRG1, TERB1, CCDC38, LRRC28, NRN1L, ZNF527, FAM135A, IL7, POLN, ZNF713, KLHL33, RPS10-NUDT3, KIAA0408, COMMD3-BMI1, FAXC, FAM74A4, CTD-2006C1.13,
ARMCX1, ZGRF1, NYAP2, TEP1, MTCO1P40, RBM7, SRGAP1, PCDHB13, MED6, ZNF815P, AFMID, CCR9, YBX1P6, RTL6, PRKAB1, KCNE4, RP4-765C7.2, PECR, SEC14L3, ELOCP33, CEP41, TCF23, TTC19, WDR73, PDE6A

Transcription factor: ZNF131 (zinc finger and BTB domain containing 35)
